Organism: Homo sapiens
Source: Orphanet rare diseases and associated genes

Associated genes (1):
- HSPD1 (heat shock protein family D (Hsp60) member 1): disease-causing germline mutation(s), PMID:18571143

Disease: Pelizaeus-Merzbacher-like disease due to HSPD1 mutation
Identifier: ORPHA:280288
Parent terms: is a Pelizaeus-Merzbacher-like disease
